GO0005662 dna replication factor a complex
Mus musculus, miEAA, miRWalk GO mature

microRNAs (1):
mmu-miR-297a-5p
